CLCNKA (Homo sapiens): relations recorded in MSigDB transcription factor motif sets

CLCNKA has its expression controlled by HNF1A; HNF4A; LEF1; NR2F2; PITX2; TCF3.